microRNA set: GS1-358P8.4
Species: Homo sapiens
Database: miEAA, NPInter mature

microRNAs (13):
- hsa-miR-106a-3p
- hsa-miR-181b-3p
- hsa-miR-199a-5p
- hsa-miR-199b-5p
- hsa-miR-324-3p
- hsa-miR-378a-5p
- hsa-miR-378c
- hsa-miR-378d
- hsa-miR-378i
- hsa-miR-382-5p
- hsa-miR-423-5p
- hsa-miR-489-3p
- hsa-miR-493-5p
